twin decidual capsule
Mus musculus, Mouse Genome Informatics, Mammalian Phenotype annotations of single-gene genotypes

two embryos share one decidual membrane

Identifier: MP:0009353
Parent terms: is a abnormal embryo implantation

Genes whose perturbation gives this phenotype (1):
- Axin1 (axin 1): Axin1<Fu-kb>/Axin1<Fu-kb>
